# peroxisome biogenesis disorder 11B

Organism: Mus musculus
Source: Alliance of Genome Resources disease annotations
Evidence codes: IEA electronic annotation

A peroxisomal biogenesis disorder that is characterized by the overlapping phenotypes of neonatal adrenoleukodystrophy and infantile Refsum disease and that has material basis in homozygous mutation in the PEX13 gene on chromosome 2p15.

Associated genes (1):
- Pex13 (peroxisomal biogenesis factor 13): implicated via orthology, IEA based on PEX13 (Hsa)

Identifier: DOID:0081439
Synonyms: PBD11B
Parent terms: is a autosomal recessive disease; is a peroxisomal biogenesis disorder
